positive regulation of dendrite extension (GO:1903861)
Mus musculus, miEAA, GO Annotations indirect mature

microRNAs (63):
- mmu-let-7b-5p
- mmu-miR-106a-5p
- mmu-miR-106b-5p
- mmu-miR-1192
- mmu-miR-1264-3p
- mmu-miR-132-3p
- mmu-miR-136-5p
- mmu-miR-141-3p
- mmu-miR-146a-5p
- mmu-miR-149-5p
- mmu-miR-150-5p
- mmu-miR-15a-5p
- mmu-miR-17-5p
- mmu-miR-181a-5p
- mmu-miR-1897-5p
- mmu-miR-19b-3p
- mmu-miR-200a-3p
- mmu-miR-20a-5p
- mmu-miR-20b-5p
- mmu-miR-22-3p
- mmu-miR-223-3p
- mmu-miR-24-3p
- mmu-miR-26a-5p
- mmu-miR-297a-5p
- mmu-miR-297b-5p
- mmu-miR-297c-5p
- mmu-miR-301b-3p
- mmu-miR-3097-5p
- mmu-miR-30e-5p
- mmu-miR-324-3p
- mmu-miR-329-3p
- mmu-miR-340-5p
- mmu-miR-3473d
- mmu-miR-34a-5p
- mmu-miR-34b-5p
- mmu-miR-362-3p
- mmu-miR-362-5p
- mmu-miR-381-3p
- mmu-miR-3969
- mmu-miR-425-5p
- mmu-miR-466d-5p
- mmu-miR-466f-3p
- mmu-miR-466h-3p
- mmu-miR-466i-3p
- mmu-miR-466i-5p
- mmu-miR-466k
- mmu-miR-466l-5p
- mmu-miR-466m-3p
- mmu-miR-466o-3p
- mmu-miR-495-3p
- mmu-miR-5101
- mmu-miR-5126
- mmu-miR-539-3p
- mmu-miR-654-3p
- mmu-miR-669f-3p
- mmu-miR-674-5p
- mmu-miR-693-5p
- mmu-miR-743b-5p
- mmu-miR-758-3p
- mmu-miR-7b-5p
- mmu-miR-804
- mmu-miR-9-5p
- mmu-miR-93-5p
